Organism: Mus musculus
Source: Gene Ontology annotations
Aspect: biological process
Evidence codes: IMP mutant phenotype

Genes annotated directly (1):
- Trem2 (triggering receptor expressed on myeloid cells 2): involved in, IMP (occurs in mature microglial cell; part of negative regulation of neuroinflammatory response) PMID:31134514

GO term: regulation of toll-like receptor 6 signaling pathway
Any process that modulates the frequency, rate, or extent of toll-like receptor 6 signaling pathway.
Identifier: GO:0034151
Synonyms: regulation of TLR6 signaling pathway; regulation of toll-like receptor 6 signalling pathway
Parent terms: is a regulation of pattern recognition receptor signaling pathway
Regulates: regulates toll-like receptor 6 signaling pathway
